microRNA set: Dlg4
Species: Mus musculus
Database: miEAA, miRTarBase mature

microRNAs (1):
mmu-miR-9-5p
